microarray of 34WS vs 18TC FDR<0.2 gene list
Homo sapiens, Enrichr library Enrichr Users Contributed Lists 2020

Set type: gene lists contributed by users
Resource: https://maayanlab.cloud/Enrichr

Genes (587):
ABCE1, ABHD11, ABLIM2, ABR, ACAD11, ACAP2, ACSS1, ACVR2B, ADAT2, AEBP1, AGL, AGPAT2, AGPAT5, AHCYL2, AIM2, AKAP7, AKNA, AKT2, ALKBH5, ANGPTL4, ANKRD13A, ANKRD50, ANXA11, AP2S1, APLP2,
APOL6, APPL1, AQP11, ARAP2, ARHGAP26, ARHGDIA, AS3MT, ASCC3, ATR, ATXN2L, AXIN2, B3GNT2, B3GNT9, B4GALT3, B4GALT5, BACH2, BAZ1B, BCAT1, BCL11A, BCL11B, BCL2A1, BCL2L10, BCL2L11, BCL7B, BTBD10,
BTBD3, BTG2, C1R, CAB39L, CADM3, CASP4, CASP5, CBLB, CBR4, CCDC51, CCDC88C, CCNT2, CD209, CD226, CD24, CD27, CD274, CD276, CD2AP, CD4, CD63, CD81, CD83, CDC42SE1, CDIPT,
CEP135, CEPT1, CETN3, CHD1, CHD3, CHML, CHMP4C, CHST11, CHST12, CIZ1, CLCN4, CLIC6, CLIP2, CMBL, CMPK1, CMTM3, CNN3, CNNM3, CNOT6, CNOT6L, COLEC12, CORO1A, CORO1B, COXFA4, CR2,
CRBN, CROT, CRYL1, CSNK1G2, CTDSP2, CTTN, CXCR5, CXXC1, CYBA, CYP2U1, CYP51A1, CYP7B1, DAPK1, DBN1, DCTN3, DCUN1D4, DDX31, DDX47, DEDD2, DENND2D, DERL3, DGKA, DHRS13, DHRS7, DHTKD1,
DHX36, DLD, DLG4, DLX1, DMXL2, DNAJB14, DNAJC1, DNAJC13, DNAJC15, DNAJC2, DNAJC30, DNAJC5B, DNASE2, DNM2, DNMT3A, DPP7, DRC4, DUOX1, EAF2, ECHS1, EFNA1, EHD1, EIF2AK2, EIF2AK3, EIF4EBP2,
EIF4G3, EIF4H, EIF5B, ELK1, ELOVL6, EMILIN1, EML3, ENG, ENPP2, ENPP4, ENPP5, EPM2AIP1, ERAP1, ERMAP, ERP27, ETFDH, ETS1, EVI5, EXOC8, FAM107B, FAM117A, FAM120B, FAM167B, FAM53B, FCER2,
FCGR2A, FGD3, FGF2, FHL3, FKBP10, FLI1, FLOT2, FLVCR2, FMNL1, FNTA, FOXC1, FOXH1, FOXN3, FOXO1, FSD1L, FXR1, FXYD5, GALK2, GAMT, GAS2L3, GCNT2, GIPR, GIT1, GIT2, GJD3,
GK5, GLDC, GLG1, GLMN, GLT1D1, GMFG, GNAZ, GNL3, GNPDA2, GPR15, GPR35, GPR75, GPRIN1, GRAP2, GRIN2D, GRM8, GRPEL2, GRPR, GSK3B, GSTM2, GTF2I, HCFC1R1, HDAC5, HEATR5A, HESX1,
HGSNAT, HSPA4L, HSPB1, IFNGR1, IFT74, IGDCC4, IGF1, IGF1R, IL12RB1, ILDR1, IMMP2L, INPP5K, INTU, IRAK3, IRF1, IRF2, IRS1, ITGA10, ITGAE, ITGAL, ITGAM, ITGAX, ITGB2, ITPK1, ITPKC,
IVL, JUP, KAT2B, KCP, KDELR1, KIF3A, KLF12, KLF13, KLF2, KLF3, KLF8, KPNA4, KRIT1, KRT7, LAMC1, LAPTM4B, LAPTM5, LAT2, LIAS, LIMK1, LIPG, LMBR1, LNPEP, LPAR2, LRRC41,
LSP1, LTA, LTBP3, LYSMD2, LYST, MAFK, MAGI3, MAP1B, MAP2K2, MAP3K7, MAPK3, MAPK4, MAVS, MBD1, MCOLN2, MDH1B, MDN1, ME1, MED11, MED13L, MED4, METTL8, MFN1, MGST1, MICALL2,
MIER1, MLLT11, MLLT3, MOSPD3, MPHOSPH10, MRPL3, MRPS21, MTHFD1L, MYH11, NBEAL1, NCAPH2, NDFIP2, NDRG1, NDUFAF4, NDUFB7, NID1, NIPAL2, NIPSNAP1, NLN, NPC2, NPNT, NPPA, NSUN5, NSUN5P2, NT5DC1,
NUMB, OAF, OGFR, OPA1, OS9, OSGIN2, OSR2, OTUD6B, P2RY6, PACS1, PAFAH1B3, PAIP1, PAK1, PAQR7, PAQR8, PARP4, PBX2, PBX4, PCOLCE, PDE6B, PDGFC, PDK2, PFKFB2, PFKL, PGAP1,
PGPEP1, PHOSPHO2, PHTF1, PHYH, PIK3CA, PIK3R1, PIKFYVE, PIM2, PIP5K1C, PLAG1, PLCB2, PLEKHA1, PLEKHB2, PLEKHG6, PLEKHM1, PLK2, PMS1, PNN, POF1B, POLK, PON2, POU2AF1, PPA2, PPARGC1B, PPIG,
PPIL4, PPP1CA, PPP1R12C, PPP1R2, PPP1R2B, PPP1R2P1, PPT2, PRDM1, PREPL, PRICKLE1, PRKCA, PRKCSH, PRUNE2, PSME4, PTBP1, PTBP2, PTCH2, PTP4A1, PTPN1, PTPRC, PTPRCAP, PTPRJ, PTPRS, PUS7, PYGL,
RAB37, RABGAP1, RAC2, RAPGEF1, RASA1, RASGRF1, RBAK, RBMS1, RCN1, RELA, REV3L, RFC2, RGS20, RGS9, RHBDD2, RHBDF2, RHOBTB2, RNF114, RNF122, RNF146, RPE, RPEL1, RPL17, RPL31, RPL36A,
RPL36AL, RPL37A, RPL37AP8, RPLP0, RPLP0P6, RPS6KA2, RPS6KA5, RPS6KB2, RRAGB, SAC3D1, SAMD10, SASS6, SCAMP2, SCIN, SCPEP1, SEC14L1, SEC14L2, SEC31A, SEC61A2, SENP6, SENP7, SERPINB10, SERPINF1, SGTB, SH3GLB2,
SH3KBP1, SHARPIN, SHPK, SHROOM3, SIGLEC10, SIGLEC11, SIGLEC16, SKP1, SLC13A4, SLC15A2, SLC16A9, SLC25A23, SLC25A33, SLC25A42, SLC30A7, SLC35A3, SLC39A11, SLC41A1, SLC41A3, SLC45A3, SMARCA5, SMC6, SNN, SNRPA1, SOX4,
SPAG1, SREBF2, SRPK1, SSBP1, SSH3, SSX2IP, STC2, STK32C, STK33, STK36, STXBP4, SUMO3, SUSD1, SUSD3, SYCP2, TAF1, TAF13, TAF1L, TARBP1, TBC1D1, TBC1D10B, TBC1D24, TBL2, TC2N, TCF3,
TCF4, TCP11L2, TCTN1, TESC, TET3, TFG, THADA, THY1, TIMCC, TIPRL, TMEM128, TMEM164, TMEM168, TMEM38B, TNFRSF12A, TNFRSF13B, TNFRSF1A, TNFRSF8, TNFRSF9, TNFSF14, TNFSF4, TNFSF8, TOX2, TP53INP1, TPD52,
TPMT, TPRG1, TRA2A, TRAF5, TRAF7, TRMT11, TRPS1, TRPV3, TSPYL4, TTC27, TTF2, TUBA1A, TUBB2B, TUBB6, UBA3, UBA5, UBE2J1, UBQLN4, UBR4, UBTD1, UPF3B, USF2, USO1, USP3, USP45,
USP48, UVRAG, UXS1, VPS45, VWCE, WDFY2, WDR27, WDR35, WDR36, WDR75, WNT10B, WRN, WWTR1, XPC, XPO5, XYLT2, YES1, YPEL3, ZBTB11, ZBTB41, ZBTB5, ZCCHC4, ZDHHC12, ZDHHC21, ZG16B,
ZMIZ1, ZNF12, ZNF146, ZNF274, ZNF358, ZNF382, ZNF397, ZNF655, ZNF691, ZNF784, ZNF878, ZNHIT6
